developmental and epileptic encephalopathy 33
Rattus norvegicus, Alliance of Genome Resources disease annotations

A developmental and epileptic encephalopathy characterized by onset in the first months of life of seizures and severe global developmental delay with impaired intellectual development and poor or absent speech that has material basis in heterozygous mutation in the EEF1A2 gene on chromosome 20q13.

Identifier: DOID:0080463
Synonyms: DEE33; early infantile epileptic encephalopathy 33; EIEE33
Parent terms: is a early infantile epileptic encephalopathy; is a autosomal dominant disease; is a developmental and epileptic encephalopathy
Evidence codes: IEA electronic annotation

Associated genes (4):
- Eef1a1 (eukaryotic translation elongation factor 1 alpha 1): implicated via orthology, IEA based on TEF1 (Sce), TEF2 (Sce)
- Eef1a1-ps15 (eukaryotic translation elongation factor 1 alpha 1, pseudogene 15): implicated via orthology, IEA based on TEF1 (Sce), TEF2 (Sce)
- Eef1a1l1 (eukaryotic translation elongation factor 1 alpha 1 like 1): implicated via orthology, IEA based on TEF1 (Sce), TEF2 (Sce)
- Eef1a2 (eukaryotic translation elongation factor 1 alpha 2): implicated via orthology, IEA based on EEF1A2 (Hsa), TEF1 (Sce), TEF2 (Sce)
